# immunodeficiency 11A

Organism: Rattus norvegicus
Source: Rat Genome Database disease ontology annotations
Evidence codes: ISO sequence orthology

A severe combined immunodeficiency characterized by defective intracellular signaling in T and B cells, increased numbers of transitional B cells, hypogammaglobulinemia, decreased numbers of regulatory T cells and defects in T-cell function that has material basis in homozygous or compound heterozygous mutation in the CARD11 gene on chromosome 7p22.2.

Genes annotated directly (1):
- Card11 (caspase recruitment domain family, member 11): ISO from OMIM; ISO from ClinVar PMID:16199547

Identifier: DOID:0111957
Synonyms: CARD11 deficiency; CARD11 Immunodeficiency; IMD11; IMD11A; immunodeficiency 11; SCID due to CARD11 deficiency
Parent terms: is a autosomal recessive disease; is a severe combined immunodeficiency
